HEC-265
Homo sapiens, Enrichr library DepMap WG CRISPR Screens Broad CellLines 2019

Set type: genes whose CRISPR knockout reduces the fitness of a cancer cell line
Resource: https://depmap.org/

Genes (334):
ABCB10, ACD, ACOT4, ACTR3, ADSS2, AMD1, ANKS6, ANTXRL, APC, ARID3A, ARMC6, ARPC2, ASNS, ATG9A, ATIC, ATP5MC1, ATP5MG, ATP5MGL, ATP6V0D1, BHLHA15, BPTF, BRAP, BRAT1, BRD2, BRIP1,
BTBD9, C10orf95, C17orf58, C2orf69, C3orf38, C8orf33, CAND1, CASC3, CBLN1, CCDC78, CD2BP2, CDH1, CDK12, CDV3, CENPP, CENPU, CEP152, CEP68, CFAP144, CFB, CHTF18, CMIP, COA5, COIL, COQ5,
COX10, COX11, COX18, CPAP, CRIPT, CS, CSDE1, CSNK1D, CTDNEP1, CTNNA1, CYB5R4, DAXX, DCAF6, DCPS, DDN, DDX39B, DIDO1, DLD, DNAJA1, DND1, DNMT1, DPH1, DPH2, DPPA2, DPPA3,
DPPA5, DROSHA, DSCC1, DUSP22, EFHC1, EGLN1, EGLN2, EIF2AK4, EIF3J, ELMO2, ELOF1, EMC2, EP300, EPC1, EPS8L3, ERCC4, EXOC2, FAAP100, FANCC, FANCF, FANCL, FBXW11, FDX1, FIBP, FPGS,
FSAF1, GATAD2A, GATB, GATC, GCSH, GEMIN2, GFPT1, GNPNAT1, GOLGA6L6, GOT2, GPR137C, GTF2F1, GTF3C3, GTSE1, H2AC14, H2AC17, H2BC21, H3-3B, HAX1, HCRTR1, HNRNPUL2, HS6ST1, HSD11B1L, IDH3A, IKBKB,
ILK, IMPDH1, INTS12, JMY, JUNB, KCNA10, KCNJ4, KCTD10, KLF7, KNTC1, KRTAP10-9, LARP4, LCE1E, LENG1, LIAS, LIPT1, LSM10, MACIR, MACROH2A2, MAP3K7, MARCHF9, MARK2, MAST3, MCEE, MDM2,
MDM4, MED27, MED31, MEX3A, MGA, MIMS1, MRPL1, MRPL23, MRPL30, MRPL37, MRPL46, MRPL51, MRPS2, MRPS28, MRPS30, MTRNR2L1, MXRA7, MYCBP, MZF1, NAGLU, NAMPT, NBPF15, NCOA4, NDUFA5, NDUFA9,
NDUFB3, NDUFB9, NDUFS3, NPM3, NUFIP1, NUP58, NXT1, OAT, OGDH, OGFOD1, OR4D9, OR4N2, OR7G3, OR8I2, OXA1L, PAGR1, PAICS, PARD6B, PCNP, PCNT, PDE12, PDS5A, PEF1, PFAS, PGBD2,
PNISR, POLQ, POLR1G, PPHLN1, PPP1R14B, PRAMEF17, PRAMEF5, PRCC, PROCA1, PRP4K, PRPF39, PRR22, PSAT1, PSME2, PTMA, PTTG1, PXN, PYURF, RAB11A, RAD1, RAP2A, RB1CC1, RBIS, RBM27, RBM33,
RBM4, RBM5, RBX1, REEP1, RELA, RFFL, RFK, RHPN1, RNASEH2A, RNF103, RNF181, RNF31, RNF41, RPIA, RPL13A, RPL22L1, RPP25L, RRAD, RTN3, SAP130, SDHAF1, SERINC4, SFR1, SGCE, SGPP1,
SLBP, SLC16A3, SLC1A5, SLC25A19, SLC25A22, SLC25A25, SLC38A2, SLX9, SMARCA5, SNRPA, SP3, SPDYE1, SPICE1, SPRING1, SPTSSA, SRD5A3, SSR3, ST13, STK11, STN1, SYDE2, SYPL2, SZRD1, TAB2, TAF11,
TAF12, TBC1D28, TBP, TEAD3, TIGD1, TLCD1, TMED10, TMEM127, TMEM41B, TMEM64, TMEM97, TP53I3, TPM2, TPM4, TPTE, TRAF2, TRIM49C, TRIP6, TRIR, TRNAU1AP, TRNP1, TSC2, TULP1, TWF1, UAP1,
UBE2T, UCN, UMPS, UPF3A, UQCC1, UQCC2, UQCC3, USE1, UTP6, UXS1, VPS72, VSTM2L, VTA1, WDR48, WDR54, WDR62, WDR83OS, WDR88, WRN, XRCC1, YWHAZ, ZC3H13, ZC3H3, ZFP36L1, ZFP57,
ZFR, ZFTRAF1, ZNF100, ZNF24, ZNF33B, ZNF469, ZNF638, ZNF658, ZNF91
